Organism: Xenopus tropicalis
Source: Alliance of Genome Resources disease annotations
Evidence codes: IEA electronic annotation

Associated genes (35):
- tnf (tumor necrosis factor): marker via orthology, IEA based on Tnf (Rno)
- ace (angiotensin I converting enzyme): implicated via orthology, IEA based on ACE (Hsa)
- nos2 (nitric oxide synthase 2): implicated via orthology, IEA based on Nos2 (Rno)
- adrb2 (adrenoceptor beta 2): implicated via orthology, IEA based on ADRB2 (Hsa)
- prtn3 (proteinase 3): implicated via orthology, IEA based on Elane (Rno)
- serpine1 (serpin peptidase inhibitor, clade E (nexin, plasminogen activator inhibitor type 1), member 1): implicated via orthology, IEA based on SERPINE1 (Hsa)
- adm (adrenomedullin): implicated via orthology, IEA based on Adm (Rno)
- cckbr (CCKBR cholecystokinin B receptor): marker via orthology, IEA based on Cckbr (Rno)
- ifng (interferon gamma): marker via orthology, IEA based on IFNG (Hsa)
- il20 (interleukin 20): marker via orthology, IEA based on IL19 (Hsa)
- hmox1 (heme oxygenase 1): implicated via orthology, IEA based on Hmox1 (Rno)
- mc2r (melanocortin 2 receptor): marker via orthology, IEA based on Mc2r (Rno)
- tbxa2r (thromboxane A2 receptor): implicated via orthology, IEA based on Tbxa2r (Rno)
- pdcd1 (programmed cell death 1): marker via orthology, IEA based on PDCD1 (Hsa)
- hspa1b (heat shock protein family A (Hsp70) member 1B): implicated via orthology, IEA based on HSPA1B (Hsa)
- serpinc1 (serpin peptidase inhibitor, clade C (antithrombin), member 1): implicated via orthology, IEA based on SERPINC1 (Hsa)
- serpinf1 (serpin peptidase inhibitor, clade F (alpha-2 antiplasmin, pigment epithelium derived factor), member 1): marker via orthology, IEA based on SERPINF1 (Hsa)
- mif (macrophage migration inhibitory factor): implicated via orthology, IEA based on Mif (Rno)
- f2 (coagulation factor II, thrombin): marker via orthology, IEA based on F2 (Hsa)
- hsp70 (heat shock 70kDa protein): implicated via orthology, IEA based on HSPA1B (Hsa)
- ren (renin): marker via orthology, IEA based on REN (Hsa)
- cd274 (CD274 molecule): marker via orthology, IEA based on CD274 (Hsa)
- hspa1l (heat shock protein family A (Hsp70) member 1 like): implicated via orthology, IEA based on HSPA1B (Hsa)
- thpo (thrombopoietin): marker via orthology, IEA based on THPO (Hsa)
- sftpb (surfactant, pulmonary-associated protein B): implicated via orthology, IEA based on SFTPB (Hsa)
- mhc2-daa (major histocompatibility complex, class II, DA alpha): marker via orthology, IEA based on HLA-DRA (Hsa)
- mhc2-dab (major histocompatibility complex, class II, DA beta): marker via orthology, IEA based on HLA-DRB1 (Hsa)
- sell (selectin L): marker via orthology, IEA based on Sell (Rno)
- il10 (interleukin 10): implicated via orthology, IEA based on IL10 (Hsa)
- nppc (natriuretic peptide C): marker via orthology, IEA based on NPPC (Hsa)
- nfkbia (NFKB inhibitor alpha): marker via orthology, IEA based on Nfkbia (Rno)
- a2mb (alpha-2-macroglobulin B): implicated via orthology, IEA based on A2m (Rno)
- proc (protein C, inactivator of coagulation factors Va and VIIIa): implicated via orthology, IEA based on PROC (Hsa)
- mbl2 (mannose binding lectin 2): implicated via orthology, IEA based on MBL2 (Hsa)
- ptx3 (pentraxin 3): marker via orthology, IEA based on PTX3 (Hsa)

Disease: toxic shock syndrome
A commensal bacterial infectious disease that results in infection, has material basis in Streptococcus pyogenes or has material basis in Staphylococcus aureus, which produce toxins that are absorbed systemically and produce the systemic manifestations. The infection has symptom fever, has symptom rash, has symptom hypotension, has symptom multiorgan failure, has symptom desquamation, has symptom vomiting, has symptom diarrhea, has symptom headache, and has symptom nonfocal neurologic abnormalities.
Identifier: DOID:14115
Synonyms: toxic shock; toxic shock syndromes; TSS
Parent terms: is a commensal bacterial infectious disease; is a Sepsis
